Disease: glutaric acidemia type 3
Species: Xenopus laevis
Database: Alliance of Genome Resources disease annotations
Description: A peroxisomal disease characterized by isolated accumulation of glutaric acid in the absence of other clinical phenotype that has material basis in homozygous or compound heterozygous mutation in the SUGCT gene on chromosome 7p14.1.
Identifier: DOID:0112246
Synonyms: GA3; GA III; glutaric aciduria 3; Glutaric Aciduria III; glutaric aciduria type 3; Glutaryl-CoA Oxidase Deficiency
Parent terms: is a autosomal recessive disease; is a Glutaric Aciduria; is a peroxisomal disease
Evidence codes: IEA electronic annotation

Associated genes (1):
- sugct.L (succinyl-CoA:glutarate-CoA transferase L homeolog): implicated via orthology, IEA based on SUGCT (Hsa)
